# Decreased calcification of skull

Organism: Homo sapiens
Source: Enrichr library DisGeNET
Set type: genes associated with a disease
Resource: https://www.disgenet.org

Genes (18):
SEC23A RUNX2 FIG4 ALX4 FAM111A LMNA SLC25A24 TBCE P3H1 VAC14 TRIP11 LBR PHF21A NOTCH2 ZMPSTE24 HDAC6 TAPT1 EXT2
